Set: Sjogren-Larsson Syndrome
Species: Homo sapiens
Database: Harmonizome dataset DisGeNET Gene-Disease Associations
Description: OMIM mapping confirmed by DO. [LS]. (Human Disease Ontology, DOID_14501)
Link: https://www.disgenet.org/browser/0/1/0/C0037231
Set type: disease
Association: gene-disease associations curated from genetic association studies
Measurement: genetic association by data aggregation from genome-wide association and other genetic association studies

Genes (20):
HSD17B6, FAH, NPHP3, SCLT1, ADH5, ALDH3A1, FANCA, MRC1, TXNRD1, POLE, POLD1, DNAJC13, IQCB1, MSH2, WDR19, MLH1, ALDH3A2, CD59, KRT18, NXPH3
